PMC2832191__F3a
Homo sapiens, Harmonizome dataset PFOCR Pathway Figure Associations 2023

Regulation of autophagy induction in yeast and mammalian cells (Pathway Figure Optical Character Recognition, )

Study: PMC2832191
Link: https://pfocr.wikipathways.org/figures/PMC2832191__F3a.html
Set type: pathway

Genes (9):
- ATG13 (autophagy related 13)
- BCL2 (BCL2 apoptosis regulator)
- IRS1 (insulin receptor substrate 1)
- MTOR (mechanistic target of rapamycin kinase)
- PDK1 (pyruvate dehydrogenase kinase 1)
- PTEN (phosphatase and tensin homolog)
- RHEB (Ras homolog, mTORC1 binding)
- TSC1 (TSC complex subunit 1)
- TSC2 (TSC complex subunit 2)
